# TG(24:0/22:6(4Z,7Z,10Z,13Z,16Z,19Z)/18:2(9Z,12Z))

Organism: Homo sapiens
Source: Harmonizome dataset HMDB Metabolites of Enzymes
Set type: metabolite
Association: protein-metabolite associations by manual literature curation
Measurement: association by literature curation

Genes (34):
MOGAT3 LIPE APOA4 LIPC PNLIP APOE CPT1B MTTP PLB1 LIPF P4HB APOA5 DGAT2 MOGAT2 LIPG LPL DGAT1 CETP SLC27A1 PNPLA4 CD36 APOC3 APOB PNLIPRP1 CPT1A
MOGAT1 PNLIPRP2 PNPLA3 APOA1 CPT2 MGLL CES1 LIPA CEL

Link: http://www.hmdb.ca/metabolites/HMDB47686
